Organism: Rattus norvegicus
Source: miEAA, GO Annotations indirect mature

microRNAs (1):
- rno-miR-138-5p

microRNA set: lipase activity (GO:0016298)
